# immune system disease

Organism: Homo sapiens
Source: Harmonizome dataset DISEASES Curated Gene-Disease Association Evidence Scores
Set type: disease
Association: gene-disease associations by integrating evidence from manual literature curation
Measurement: association by literature curation

A disease of anatomical entity that is located_in the immune system. (Human Disease Ontology, DOID_2914)

Genes (180):
ACSL4, ADA, ADAMTS13, AK1, ALAS2, ALDOA, ANK1, BANK1, BLK, BPGM, BRAF, BRCA2, BRIP1, BTK, C3, C4A, C4B, CASP10, CASP8, CD19, CD3D, CD40, CD40LG, CD46, CD59,
CD81, CDAN1, CENPS, CFB, CFH, CFHR5, CFI, CIITA, CR2, CRP, CTLA4, CYBA, CYBB, DGKE, DNASE1, DNASE1L3, EGLN1, ELANE, EPAS1, EPB41, EPB42, EPOR, ERCC4, F2, F5,
F9, FANCA, FANCB, FANCC, FANCD2, FANCE, FANCF, FANCG, FANCI, FANCL, FANCM, FAS, FASLG, FCGR2B, FGA, FGB, FGG, FLT4, G6PC3, G6PD, GCLC, GFI1, GP1BA, GP1BB, GP9,
GPI, GSS, HAX1, HBA1, HBA2, HBB, HFE, HLA-B, HLA-DPB1, HLA-DQA1, HLA-DQB1, HLA-DRB1, HRG, ICOS, IKBKB, IL2RA, IL2RG, IL7R, IRF5, ITGAM, ITPKC, JAK2, JAK3, KCNE5, KLF1,
KRAS, LPIN2, LRBA, LTK, MBP, MEFV, MS4A1, NCF1, NCF1C, NCF2, NCF4, NFKB2, NPC1, NPC2, NRAS, PALB2, PDCD1, PGK1, PIEZO1, PKLR, PLG, PNP, PRF1, PRKCD, PROC,
PROS1, PTPN22, PTPRC, RAD51C, RAG1, RAG2, RASGRP1, RFX5, RFXANK, RIPK1, RPL11, RPL15, RPL26, RPL35A, RPL5, RPS10, RPS17, RPS19, RPS24, RPS26, RPS29, RPS7, SAA1, SCGB3A2, SEC23B,
SERPINC1, SLC4A1, SLX4, SMPD1, SPTA1, SPTB, STAT3, STAT4, STRA13, STX11, STXBP2, TET2, TG, THBD, TLR5, TNF, TNFAIP3, TNFRSF13B, TNFRSF13C, TNFSF4, TPI1, TREX1, TSHR, UNC13D, VHL,
VWF, WAS, XRCC5, XRCC6, ZAP70
